G-protein coupled olfactory receptor activity (GO:0038022)
Caenorhabditis elegans, WormEnrichr library GO Molecular Function 2018

Set type: genes annotated to a Gene Ontology molecular function

Genes (152):
str-83, str-175, str-206, str-205, str-160, str-187, str-225, str-245, str-236, str-82, str-131, str-78, Y6E2A.1, str-252, str-149, str-106, K05D4.9, str-181, str-120, str-146, str-166, str-138, str-92, str-135, str-156,
str-170, str-153, str-261, str-172, str-193, str-211, str-229, str-247, str-155, str-214, str-200, str-196, str-171, str-111, str-174, str-123, str-84, str-87, str-180, str-209, str-99, str-103, str-145, C55A1.1, F10A3.12,
str-240, str-164, str-129, str-250, str-121, str-143, str-85, str-220, str-232, str-173, str-253, str-96, str-125, str-221, str-93, str-114, str-222, str-158, str-231, str-134, str-115, str-86, str-90, str-77, str-101,
str-190, str-88, str-122, Y9C9A.5, str-112, str-81, str-264, str-204, str-151, str-144, str-178, str-208, str-141, str-79, str-94, str-124, str-238, str-260, str-267, str-244, str-168, str-118, str-198, str-233, str-163,
str-2, Y45G12C.10, str-89, str-199, W08G11.5, str-248, str-108, str-254, str-207, str-263, str-3, str-258, str-256, str-162, str-185, str-169, str-1, T06C12.11, str-255, str-140, str-188, str-148, str-97, str-230, str-182,
str-113, str-257, str-227, str-119, str-246, str-226, R10E8.5, Y37H2C.4, str-159, str-116, str-109, str-217, C31E10.1, str-139, str-249, str-136, str-150, str-165, str-262, str-130, str-228, odr-10, str-243, C06B3.1, str-161,
str-102, str-177
